Compound: MY-943
Species: Homo sapiens
Database: Probes & Drugs

Targets (16):
- KDM1A (lysine demethylase 1A): biochemical pActivity 5.55
- TUBA1A (tubulin alpha 1a): biochemical pActivity 5.51
- TUBA1B (tubulin alpha 1b): biochemical pActivity 5.51
- TUBA1C (tubulin alpha 1c): biochemical pActivity 5.51
- TUBA3C (tubulin alpha 3c): biochemical pActivity 5.51
- TUBA3E (tubulin alpha 3e): biochemical pActivity 5.51
- TUBA4A (tubulin alpha 4a): biochemical pActivity 5.51
- TUBB (tubulin beta class I): biochemical pActivity 5.51
- TUBB1 (tubulin beta 1 class VI): biochemical pActivity 5.51
- TUBB2A (tubulin beta 2A class IIa): biochemical pActivity 5.51
- TUBB2B (tubulin beta 2B class IIb): biochemical pActivity 5.51
- TUBB3 (tubulin beta 3 class III): biochemical pActivity 5.51
- TUBB4A (tubulin beta 4A class IVa): biochemical pActivity 5.51
- TUBB4B (tubulin beta 4B class IVb): biochemical pActivity 5.51
- TUBB6 (tubulin beta 6 class V): biochemical pActivity 5.51
- TUBB8 (tubulin beta 8 class VIII): biochemical pActivity 5.51
